Organism: Caenorhabditis elegans
Source: Alliance of Genome Resources disease annotations
Evidence codes: IEA electronic annotation

Associated genes (5):
- clh-5 (Chloride channel protein): implicated via orthology, IEA based on clcn3 (Dre)
- drp-1 (Dynamin-1-like protein drp-1): marker via orthology, IEA based on Dnm1l (Rno)
- fis-1 (FIS1-related protein fis-1): marker via orthology, IEA based on Fis1 (Rno)
- fis-2 (FIS1-related protein fis-2): marker via orthology, IEA based on Fis1 (Rno)
- fzo-1 (Transmembrane GTPase fzo-1): marker via orthology, IEA based on Mfn1 (Rno)

Disease: dental fluorosis
A tooth disease characterized by enamel discoloration resulting from excess fluoride ingestion during tooth formation.
Identifier: DOID:13711
Synonyms: Dental Fluoroses; intrinsic enamel discolouration of fluorosis; Mottled Enamel; Mottled Enamels; mottled teeth; mottling of enamel
Parent terms: is a tooth disease
